# DYRK1A

Organism: Homo sapiens
Source: Enrichr library BioPlex 2017
Set type: proteins that physically interact with the named protein or belong to its complex
Resource: http://bioplex.hms.harvard.edu/

Genes (10):
- DCAF7 (DDB1 and CUL4 associated factor 7)
- PRKACB (protein kinase cAMP-activated catalytic subunit beta)
- RFPL2 (ret finger protein like 2)
- FAM53C (family with sequence similarity 53 member C)
- LRCH3 (leucine rich repeats and calponin homology domain containing 3)
- FNTB (farnesyltransferase, CAAX box, subunit beta)
- C10orf71 (chromosome 10 open reading frame 71)
- NXF2 (nuclear RNA export factor 2)
- FAM117B (family with sequence similarity 117 member B)
- LZTS2 (leucine zipper tumor suppressor 2)
